Salivary mucous cells
Homo sapiens, PanglaoDB

Organ: Oral cavity
Germ layer: Ectoderm

Other markers (7):
MUCL1 MYH11 THBS1 KRT14 PIP KRT17 CNN1
